hereditary spastic paraplegia 9B
Danio rerio, Alliance of Genome Resources disease annotations

A hereditary spastic paraplegia that has material basis in autosomal recessive homozygous or compound heterozygous mutation in the ALDH18A1 gene on chromosome 10q24.

Identifier: DOID:0110825
Synonyms: autosomal recessive complex spastic paraplegia type 9B; autosomal recessive spastic paraplegia 9B; SPG9B
Parent terms: is a autosomal recessive disease; is a hereditary spastic paraplegia
Evidence codes: IEA electronic annotation

Associated genes (1):
- aldh18a1 (aldehyde dehydrogenase 18 family, member A1): implicated via orthology, IEA based on ALDH18A1 (Hsa)
